# retina

Organism: Homo sapiens
Source: Harmonizome dataset TISSUES Curated Tissue Protein Expression Evidence Scores
Set type: tissue
Association: protein-tissue associations by integrating evidence from manual literature curation
Measurement: association by literature curation

The sensory membrane that lines the eye, is composed of several layers including one containing the rods and cones, and functions as the immediate instrument of vision by receiving the image formed by the lens and converting it into chemical and nervous signals which reach the brain by way of the optic nerve. (BRENDA Tissue and Enzyme Source Ontology, BTO_0001175)

Genes (360):
ABCA12 ABCA4 ABCC5 ABCG1 ABLIM1 ACADS ACOX1 ACSL4 ADCY6 ADGRG4 AGRN AIPL1 AK1 ALDH4A1 ANK2 ANKRD33 ANO2 AOC2 AQP1 ARL1 ARL4D ARMCX3 ARR3 ATG3 ATOH8
ATP1A1 ATP1B1 ATP1B2 ATP5F1A B2M BCO1 BLOC1S5 BSG CABP1 CABP2 CABP4 CABP5 CACNA1F CACNA2D4 CALN1 CAPZA2 CAPZB CBFA2T2 CCDC14 CD44 CDH23 CDK5RAP2 CDS1 CDS2 CERKL
CHD1L CHM CHN1 CHRFAM7A CHRNA7 CHURC1 CISD2 CLCN3 CLCN4 CLRN1 CLTB CLUL1 CNGA1 CNGB1 CNGB3 CNTNAP2 COG2 CPA6 CPLX4 CRB1 CRB2 CRB3 CREBRF CRX CRYM
CYP26B1 CYP4V2 DACH1 DCUN1D4 DDX51 DGKI DHRS3 DHRS7 DHRS9 DLG2 DMD DNAJC16 DPYSL4 DRD2 DST DYNC2H1 ECH1 ECM2 EFR3A EGFLAM ELF3 ELOVL4 EMC8 EML5 ENO1
ENO2 ENTREP2 EPB41L2 EPHA5 ESRRG EYA3 F2RL2 FABP7 FADS1 FAIM FAM161A FBXO44 FGF11 FGF12 FGF13 FGF14 FKBP8 FMN1 FN1 FNTA FOSL2 FRMPD1 FRMPD2 FSCN2 FZD5
G6PC2 GABRR1 GABRR2 GALR3 GBP6 GDI1 GLUD2 GLUL GNA11 GNAT1 GNAT2 GNGT2 GOLGB1 GON4L GPN3 GPR143 GPR152 GPR155 GPR75 GRIK1 GRIPAP1 GRK1 GRK7 GUCA1A GUCA1C
GUCY2D GUCY2F GUK1 H3-3A H3-3B HLX HSD17B11 HSD17B14 HTT ICE1 IGFBP2 IMPG1 INTS3 IRF3 ISLR KCNQ4 KCNQ5 KCTD16 KHDRBS3 KIF13A KIF1A KIF3A KIFC3 LGALS12 LRIT1
LRIT2 LRP12 LYSMD3 MAK MEGF10 MFGE8 MIER1 MPP3 MPP4 MRPL22 MRPS5 MSMO1 MTA2 MTNR1B MTREX MTX3 MYO1F MYO7A MYOC MYRIP NAA40 NDP NDUFA5 NEFM NELFE
NETO1 NEUROD1 NOS1 NOS2 NOTCH2NLA NPR1 NPVF NR2E3 NRL NUB1 NUCLEOLIN NUDT21 NUDT4 NXNL1 OLFML2A OLFML2B OPN1LW OPN1MW OPN1MW2 OPN1SW OPTC ORMDL1 OTX2 PACSIN2 PAICS
PCDH15 PCP4 PDAP1 PDC PDE6B PDE6C PDE6G PDE6H PEX7 PGAM5 PHC2 PHLPP2 PHYHIPL PKD2L1 PKM PLCB4 PLEKHB1 POGZ PORCN POU4F1 POU4F2 POU6F2 PPEF1 PPEF2 PPP1R3C
PPP2R5C PPP2R5E PRDM2 PRKACB PRKN PTBP2 PTH2R RAB27A RAI14 RALB RASSF2 RAX RBP3 RCVRN RDH10 RDH11 RDH8 RDX RGMA RGPD4 RGR RGS16 RGS20 RGS9 RHO
RHOA RHOC RIPPLY3 RIT1 ROM1 RORA RORB RP1 RP1L1 RPE65 RPGR RPGRIP1 RPL9 RPS24 RRAD RRH RS1 RTBDN RTN3 SAG SCAND3 SCAPER SEC16B SERPINI1 SETX
SFRP5 SGCD SHROOM2 SIAH1 SIX3 SLC1A7 SLC24A1 SLC24A2 SLC24A5 SLC25A24 SLC35A5 SLC4A7 SLC6A6 SOX2 SPRR3 SPTBN5 SRRM2 STAG2 STAU2 STIM2 STRAP SV2A SYNPR TAFA2 TBPL1
TEF THBS3 TMEM169 TMEM215 TMEM50B TMOD2 TMPRSS3 TOMM40L TTR TUBA1A TUBB TULP1 UNC119 USF3 USP10 USP11 USP9X USP9Y VCAM1 VCL VEGFA VEZT VPS36 VSX1 WDR48
WDR75 ZC3H11A ZNF385A ZNF518A ZNF542P ZNF568 ZNF571 ZNF664 ZNF793 ZNF808
